GO term: vesicle scission
Species: Homo sapiens
Database: Gene Ontology annotations
Description: The membrane scission process that is the final step in the formation of a vesicle, leading to separation from its parent membrane. Vesicle scission involves the constriction of a neck-forming protein complex, consisting e.g. of dynamin, around the budded membrane, leading to vesicle closure during its separation from the parent membrane.
Identifier: GO:0099050
Parent terms: is a membrane fission
Aspect: biological process
Evidence codes: IDA direct assay

Genes annotated directly (2):
- DNM1 (dynamin 1): involved in, IDA PMID:19084269
- DNM2 (dynamin 2): involved in, IDA PMID:32315611
